vascular associated smooth muscle cell migration
Canis lupus familiaris, Gene Ontology annotations

The orderly movement of a vascular associated smooth muscle cell from one site to another.

Identifier: GO:1904738
Synonyms: vascular smooth muscle cell migration
Parent terms: is a smooth muscle cell migration
Aspect: biological process
Evidence codes: IEA electronic annotation

Genes annotated directly (1):
- DDIT3 (DNA damage inducible transcript 3): involved in, IEA
